Organism: Homo sapiens
Source: Harmonizome dataset GeneRIF Biological Term Annotations
Set type: biological term
Association: gene-biological term associations from literature-supported statements describing functions of genes
Measurement: association by literature curation

Genes (13):
ABCB1, CETP, CHI3L1, CYP2C19, DKK1, IL6, IRS1, LCN2, MMP9, OGN, PON1, S100A12, THBS1

Set: mace
